# Chronic beryllium disease

Organism: Homo sapiens
Source: Orphanet rare diseases and associated genes

A pneumoconiosis, characterized by granulomatous inflammation, that occurs in individuals who develop beryllium sensitization (BeS), a cell-mediated immune response to environmental and occupational beryllium exposure. BeS precedes the lung disease that may present with chronic dry cough, fatigue, weight loss, chest pain, and increasing dyspnea.

Associated genes (1):
- HLA-DPB1 (major histocompatibility complex, class II, DP beta 1): major susceptibility factor, PMID:22972925

Identifier: ORPHA:133
Parent terms: is a Pneumoconiosis
